regulation of xenophagy
Homo sapiens, Gene Ontology annotations

Any process that modulates the frequency, rate or extent of xenophagy.

Identifier: GO:1904415
Parent terms: is a regulation of response to biotic stimulus; is a regulation of macroautophagy; is a regulation of response to external stimulus
Regulates: regulates xenophagy
Child terms with annotated genes: positive regulation of xenophagy (5)
Aspect: biological process
Evidence codes: NAS non-traceable author statement

Genes annotated directly (4):
- SKP1 (S-phase kinase associated protein 1): involved in, NAS PMID:34515398
- FBXO2 (F-box protein 2): involved in, NAS PMID:34515398
- RBX1 (ring-box 1): involved in, NAS PMID:34515398
- CUL1 (cullin 1): involved in, NAS PMID:34515398

Complexes and other annotated entities (1):
- SCF E3 ubiquitin ligase complex, FBXO2 variant: involved in, NAS PMID:34515398

Further genes annotated to more specific terms (5):
OPTN, LRSAM1, IRGM, RNF31, TBK1
